Relations of Homo sapiens PPP4R3C in MSigDB transcription factor motif sets, through Pathway Commons

PPP4R3C has its expression controlled by CEBPG; ETS1; HNF4A; POU3F2; ZBTB18.